# foregut

Organism: Mus musculus
Source: Alliance of Genome Resources curated wild-type expression
Aspect: anatomical structure
Further genes annotated only to more specific terms: 6081

Genes expressed here (193):
- Emb: (TS15, RNA in situ) PMID:1965893
- Strap: (TS14, RT-PCR) PMID:18023262; (TS15, RT-PCR) PMID:18023262
- Nfib: (TS15, RT-PCR) PMID:18023262; (TS14, RT-PCR) PMID:18023262
- Spink1: (TS15, knock-in reporter) PMID:18386042
- Smad3: (TS14, RNA in situ) PMID:10862745
- Zfp24: (TS15, RNA in situ) PMID:18096443; (TS17, RNA in situ) PMID:18096443
- Irx5: (TS17, RNA in situ) PMID:10704856
- Nuak1: (TS15, knock-in reporter) PMID:16715502
- Mycn (Mycn proto-oncogene, bHLH transcription factor): (TS15, RNA in situ) PMID:8404543
- Kdm5d: (TS15, RT-PCR) PMID:18023262; (TS14, RT-PCR) PMID:18023262
- Lpar6: (TS14, RT-PCR) PMID:18023262; (TS15, RT-PCR) PMID:18023262
- Ugp2 (UDP-glucose pyrophosphorylase 2): (TS15, RT-PCR) PMID:18023262; (TS14, RT-PCR) PMID:18023262
- Ing3: (TS14, RT-PCR) PMID:18023262; (TS15, RNA in situ) PMID:18023262; 1 more
- Foxf1: (TS17, RNA in situ) PMID:11493558; (TS20, RNA in situ) PMID:11493558
- Sall1 (spalt like transcription factor 1): (TS16, RNA in situ) PMID:11231076
- Zbtb1: (TS15, RT-PCR) PMID:18023262; (TS15, RNA in situ) PMID:18023262; 1 more
- Hoxa4: (TS15, RT-PCR) PMID:18023262; (TS14, RT-PCR) PMID:18023262
- Nr3c1: (TS15, RT-PCR) PMID:18023262; (TS14, RT-PCR) PMID:18023262
- Smarce1: (TS14, RT-PCR) PMID:18023262; (TS15, RT-PCR) PMID:18023262; 1 more
- Gbx2: (TS15, RNA in situ) PMID:8601031
- Zfp275: (TS14, RT-PCR) PMID:18023262; (TS15, RT-PCR) PMID:18023262
- Mnx1: (TS15, RT-PCR) PMID:18023262; (TS14, RT-PCR) PMID:18023262
- Dach2: (TS14, RT-PCR) PMID:18023262; (TS15, RT-PCR) PMID:18023262
- Hoxb4: (TS15, RNA in situ) PMID:8703472
- Six5: (TS14, RT-PCR) PMID:18023262; (TS15, RT-PCR) PMID:18023262
- Gata6: (TS15, knock-in reporter) PMID:9895320
- Ccnd2: (TS15, RT-PCR) PMID:18023262; (TS14, RT-PCR) PMID:18023262
- Zfp160: (TS14, RT-PCR) PMID:18023262; (TS15, RT-PCR) PMID:18023262
- Foxf2: (TS14, RT-PCR) PMID:18023262; (TS15, RT-PCR) PMID:18023262
- Mir23b: (TS20, RNA in situ) PMID:27471470
- Epcam: (TS15, RT-PCR) PMID:22266179; (TS15, immunohistochemistry) PMID:19527784; 1 more
- Mtrr (5-methyltetrahydrofolate-homocysteine methyltransferase reductase): (TS15, knock-in reporter) PMID:17369066
- Hoxb3: (TS15, RNA in situ) PMID:8703472
- Foxg1: (TS15, RNA in situ) PMID:22087235; (TS20, knock-in reporter) PMID:10837119; 1 more
- Ccn2: (TS16, RNA in situ) PMID:15376321
- Nkx2-3: (TS14, RNA in situ) PMID:12141427
- Neurod1: (TS14, knock-in reporter) PMID:10757813
- Oxct1: (TS15, RT-PCR) PMID:18023262; (TS14, RT-PCR) PMID:18023262
- Pyy: (TS14, RNA in situ) PMID:17683524; (TS15, RNA in situ) PMID:17683524
- Rhou: (TS16, RNA in situ) PMID:21903671
- Ovol2: (TS14, RNA in situ) PMID:16423343
- Fgf9: (TS17, RNA in situ) PMID:10474167
- Fgfr2 (fibroblast growth factor receptor 2): (TS15, RNA in situ) PMID:23951403
- Hhex: (TS15, RNA in situ) PMID:23951403
- Ret: (TS19, RNA in situ) PMID:12574515; (TS20, knock-in reporter) PMID:22215812; 1 more
- Sdc2 (syndecan 2): (TS15, RT-PCR) PMID:18023262; (TS14, RT-PCR) PMID:18023262
- Nnat (neuronatin): (TS15, RNA in situ) PMID:14613977
- Neurog3: (TS14, RNA in situ) PMID:10757813
- Ptch1: (TS14, RNA in situ) PMID:8595881
- Atf2: (TS14, RT-PCR) PMID:18023262; (TS15, RT-PCR) PMID:18023262
- Alb: (TS15, RT-PCR) PMID:12105862; (TS15, RNA in situ) PMID:23951403; 2 more
- Hmgcs1: (TS15, RT-PCR) PMID:18023262; (TS14, RT-PCR) PMID:18023262
- Tfrc: (TS15, RNA in situ) PMID:1397688
- Irx3 (Iroquois related homeobox 3): (TS15, RNA in situ) PMID:9486539; (TS17, RNA in situ) PMID:10704856
- Fhod3 (formin homology 2 domain containing 3): (TS23, RNA in situ) PMID:21267068
- Jun: (TS14, RNA in situ) PMID:12798298
- Hes1: (TS15, RNA in situ) PMID:23951403; (TS15, immunohistochemistry) PMID:21364918; 2 more
- Onecut2: (TS17, RNA in situ) PMID:12971999; (TS15, RNA in situ) PMID:12971999; 1 more
- Pappa: (TS15, RNA in situ) PMID:14973274
- Fzd7: (TS15, RT-PCR) PMID:22266179
- Rarb: (TS15, RNA in situ) PMID:10842077
- Nkx2-5: (TS15, RNA in situ) PMID:10603087
- Cnn1: (TS22, RNA in situ) PMID:8550594
- Pax1: (TS14, RNA in situ) PMID:7915533
- Hoxb2: (TS15, RNA in situ) PMID:8703472
- Hoxb1: (TS15, RNA in situ) PMID:21930923
- Cxcr4: (TS17, RNA in situ) PMID:10479460
- Isl1: (TS15, RNA in situ) PMID:18023262; (TS18, immunohistochemistry) PMID:11748146; 3 more
- Lrig1 (leucine-rich repeats and immunoglobulin-like domains 1): (TS17, RNA in situ) PMID:18848646
- Rhox4b: (TS16, RNA in situ) PMID:14648851
- Mcm3 (minichromosome maintenance complex component 3): (TS14, RT-PCR) PMID:18023262; (TS15, RT-PCR) PMID:18023262
- Mapk3: (TS14, immunohistochemistry) PMID:12925581
- Sox21: (TS23, RT-PCR) PMID:30984807
- Otx2: (TS14, knock-in reporter) PMID:7588062
- Sox2: (TS15, knock-in reporter) PMID:16306355; (TS17, immunohistochemistry) PMID:41352382; 2 more
- Gpx7: (TS23, RNA in situ) PMID:21267068
- Gsc (goosecoid homeobox): (TS15, knock-in reporter) PMID:17127040
- Elf1: (TS15, RT-PCR) PMID:18023262; (TS14, RT-PCR) PMID:18023262
- Rbbp4: (TS15, RNA in situ) PMID:18023262
- Cbx4: (TS15, RT-PCR) PMID:18023262; (TS14, RT-PCR) PMID:18023262
- Mapk1: (TS14, immunohistochemistry) PMID:12925581
- Khdrbs1: (TS14, RT-PCR) PMID:18023262; (TS15, RT-PCR) PMID:18023262
- Ctnnb1: (TS15, immunohistochemistry) PMID:12865344
- Rdh10: (TS15, RNA in situ) PMID:17849458
- Hoxa1: (TS14, RNA in situ) PMID:7956823; (TS14, RNA in situ) PMID:2569969; 3 more
- Afp: (TS14, RT-PCR) PMID:12105862
- Ins1: (TS14, RT-PCR) PMID:1371010; (TS15, RT-PCR) PMID:1371010
- Barx1: (TS14, RT-PCR) PMID:15809042; (TS15, RNA in situ) PMID:7669690
- Cracd: (TS17, RNA in situ) PMID:31234534
- Ifitm3: (TS14, immunohistochemistry) PMID:23639725
- Stab2 (stabilin 2): (TS15, immunohistochemistry) PMID:17626278
- Crabp2: (TS15, RNA in situ) PMID:1333403
- Plpp3: (TS14, knock-in reporter) PMID:19123136
- Notch3: (TS15, RT-PCR) PMID:14702043
- Sox3: (TS14, RNA in situ) PMID:10446282
- Shisa3: (TS16, RNA in situ) PMID:17481602
- Sox17: (TS14, immunohistochemistry) PMID:19913509; (TS14, RNA in situ) PMID:19913509
- Zfpm2: (TS14, RT-PCR) PMID:18023262; (TS19, RNA in situ) PMID:10330188; 1 more
- Arid5b: (TS14, RNA in situ) PMID:11404092
- Prox1: (TS15, RNA in situ) PMID:15739227
- Ephb2 (Eph receptor B2): (TS17, knock-in reporter) PMID:21539827
- Timeless: (TS16, immunohistochemistry) PMID:12950082
- Lin28a (lin-28 homolog A): (TS23, immunohistochemistry) PMID:14643679
- Smad2: (TS15, immunohistochemistry) PMID:12799085; (TS20, immunohistochemistry) PMID:12799085; 1 more
- Lama1: (TS17, immunohistochemistry) PMID:17676646
- Pdx1: (TS14, RNA in situ) PMID:19913509; (TS14, immunohistochemistry) PMID:8625829; 3 more
- Tbx1: (TS17, RNA in situ) PMID:20129917
- Rb1: (TS14, RT-PCR) PMID:18023262; (TS15, RT-PCR) PMID:18023262
- Cdx2: (TS15, immunohistochemistry) PMID:26932670
- Ppp1r35: (TS15, knock-in reporter) PMID:32628936
- Irx1 (Iroquois homeobox 1): (TS17, RNA in situ) PMID:10704856; (TS15, RNA in situ) PMID:10704856; 1 more
- Lmcd1: (TS15, immunohistochemistry) PMID:16199866
- Foxo1: (TS17, knock-in reporter) PMID:21397048
- Rhob: (TS15, RNA in situ) PMID:10906464
- Hs6st1: (TS15, RNA in situ) PMID:15499561
- Hbp1: (TS14, RT-PCR) PMID:18023262; (TS15, RT-PCR) PMID:18023262
- Six1: (TS14, RT-PCR) PMID:18023262; (TS15, RT-PCR) PMID:18023262
- Klf16: (TS20, RNA in situ) PMID:11744383
- Sst: (TS14, RT-PCR) PMID:1371010; (TS15, RT-PCR) PMID:1371010
- Ephb3: (TS14, RNA in situ) PMID:7947319
- Fgf8: (TS15, RNA in situ) PMID:9651520
- Bmi1: (TS15, RT-PCR) PMID:18023262; (TS14, RT-PCR) PMID:18023262
- Foxe1: (TS17, RNA in situ) PMID:9214635; (TS15, RT-PCR) PMID:22266179
- Hnf4a: (TS15, immunohistochemistry) PMID:19527784
- Sncaip: (TS15, RT-PCR) PMID:18023262; (TS14, RT-PCR) PMID:18023262
- Gata4: (TS15, immunohistochemistry) PMID:20692247
- Tshz1: (TS15, RNA in situ) PMID:10704881
- Pdgfc (platelet-derived growth factor, C polypeptide): (TS15, RNA in situ) PMID:10960785
- Sorl1: (TS15, RNA in situ) PMID:9510025
- Apela: (TS16, RNA in situ) PMID:20153842; (TS17, RNA in situ) PMID:20153842
- Aldh1a2: (TS15, RNA in situ) PMID:9106168; (TS15, RNA in situ) PMID:15328022; 1 more
- Tbx3: (TS15, RNA in situ) PMID:7920656
- Pxdn: (TS17, RNA in situ) PMID:18848646
- Gja1: (TS14, immunohistochemistry) PMID:1315676
- Dlk1: (TS15, immunohistochemistry) PMID:22298767
- Jag1: (TS15, RT-PCR) PMID:14702043
- Hs6st2 (heparan sulfate 6-O-sulfotransferase 2): (TS15, RNA in situ) PMID:15499561
- Arf4: (TS23, RNA in situ) PMID:21267068
- Dag1: (TS17, immunohistochemistry) PMID:17676646; (TS15, immunohistochemistry) PMID:17676646
- Dact2: (TS14, RNA in situ) PMID:16881060
- Cdh1: (TS15, immunohistochemistry) PMID:12865344
- Pitx2: (TS15, RT-PCR) PMID:18023262; (TS15, RNA in situ) PMID:9708732; 1 more
- Msc (musculin): (TS15, RNA in situ) PMID:18023262; (TS14, RT-PCR) PMID:18023262; 1 more
- Uchl1: (TS22, knock-in reporter) PMID:24123561
- Popdc2 (popeye domain containing 2): (TS17, knock-in reporter) PMID:18189275
- Ednrb: (TS19, RNA in situ) PMID:12574515
- Onecut1: (TS15, RNA in situ) PMID:23951403
- Rbm19: (TS22, RNA in situ) PMID:16027046
- Hnf1b: (TS16, knock-in reporter) PMID:10518496; (TS15, knock-in reporter) PMID:10518496
- Cdx1: (TS21, immunohistochemistry) PMID:11040183
- Dtna: (TS17, immunohistochemistry) PMID:15261837
- Runx1t1: (TS14, RT-PCR) PMID:18023262; (TS15, RT-PCR) PMID:18023262
- Eya2 (EYA transcriptional coactivator and phosphatase 2): (TS20, RNA in situ) PMID:9006082; (TS19, RNA in situ) PMID:9006082
- Bmpr1b: (TS15, RNA in situ) PMID:7750489; (TS17, RNA in situ) PMID:7750489
- Jag2: (TS15, RT-PCR) PMID:14702043
- Atoh8: (TS17, RNA in situ) PMID:25578518
- Limk1: (TS15, RNA in situ) PMID:8541208
- Dact1: (TS14, RNA in situ) PMID:16881060
- Scpep1: (TS15, immunohistochemistry) PMID:16461364
- Kdr: (TS15, immunohistochemistry) PMID:17626278
- Tes: (TS15, knock-in reporter) PMID:17937400
- Fzd1: (TS17, RNA in situ) PMID:10559494
- Rab2a (RAB2A, member RAS oncogene family): (TS14, RT-PCR) PMID:18023262; (TS15, RT-PCR) PMID:18023262
- Gcg: (TS14, RT-PCR) PMID:1371010; (TS15, RT-PCR) PMID:1371010
- Flrt1: (TS18, RNA in situ) PMID:16872596; (TS17, RNA in situ) PMID:16872596
- Rfx5: (TS15, RNA in situ) PMID:18023262
- M6pr: (TS23, RNA in situ) PMID:1319896
- 9030622O22Rik: (TS17, RNA in situ) PMID:24939938
- St8sia4: (TS14, RT-PCR) PMID:18023262; (TS15, RT-PCR) PMID:18023262
- Efnb2: (TS17, knock-in reporter) PMID:21539827
- Casp7: (TS14, RT-PCR) PMID:18023262; (TS15, RT-PCR) PMID:18023262
- Foxa2: (TS20, RNA in situ) PMID:8187630; (TS14, RNA in situ) PMID:15739227; 11 more
- Irx2: (TS15, RNA in situ) PMID:9486539; (TS15, RNA in situ) PMID:10704856; 1 more
- Lpar1: (TS20, RNA in situ) PMID:18924241
- Nkx2-1 (NK2 homeobox 1): (TS15, immunohistochemistry) PMID:10208743; (TS14, immunohistochemistry) PMID:15576401; 2 more
- Dkk1: (TS15, RNA in situ) PMID:10495270
- Lhx1: (TS15, knock-in reporter) PMID:26494787
- Eppk1 (epiplakin 1): (TS15, immunohistochemistry) PMID:19382941
- Patz1: (TS15, RNA in situ) PMID:22886576
- Gsc2: (TS20, RNA in situ) PMID:9811927
- Zfp37: (TS14, RT-PCR) PMID:18023262; (TS15, RT-PCR) PMID:18023262
- Hoxb5: (TS15, RNA in situ) PMID:8703472
- Ins2: (TS15, RT-PCR) PMID:1371010; (TS14, RT-PCR) PMID:1371010
- Foxp4: (TS15, RNA in situ) PMID:14516685
- Gask1b: (TS17, RNA in situ) PMID:18956345
- Shh: (TS15, RNA in situ) PMID:12351178; (TS15, RNA in situ) PMID:9226455; 11 more
- Zik1: (TS14, RT-PCR) PMID:18023262; (TS15, RT-PCR) PMID:18023262
- Fzd6: (TS17, RNA in situ) PMID:10559494
- Fgf10: (TS15, RNA in situ) PMID:9428423
- Shisa2: (TS15, RNA in situ) PMID:16773659
- Rbp1: (TS14, RNA in situ) PMID:1849812
- Ift57: (TS15, RNA in situ) PMID:17027958
- Foxa1: (TS21, RNA in situ) PMID:8187630; (TS23, RNA in situ) PMID:8187630; 6 more

Identifier: EMAPA:16548
Parent terms: part of gut
Child terms with annotated genes: pharyngeal region (12); foregut vascular element (1); foregut gland (1882); esophageal region (16); pharynx (3123); foregut mesentery (1); esophagus (2740); stomach (4213); foregut duodenum (30); gastro-esophageal junction (4); foregut epithelium (654); foregut mesenchyme (249); foregut gland primordium (2245)
